# L-tryptophan catabolic process

Organism: Drosophila melanogaster
Source: Gene Ontology annotations
Aspect: biological process
Evidence codes: IBA biological aspect of ancestor; IDA direct assay; IEA electronic annotation; IMP mutant phenotype; NAS non-traceable author statement; TAS traceable author statement

The chemical reactions and pathways resulting in the breakdown of L-tryptophan.

Genes annotated directly (4):
- cd (cardinal): involved in, IMP PMID:21636279
- cn (cinnabar): involved in, TAS PMID:12815723; IMP PMID:21636279; IMP PMID:27114543; IEA
- KFase (Kynurenine formamidase): involved in, NAS PMID:22690733; IEA
- v (vermilion): involved in, TAS PMID:12815723; IMP PMID:21636279; IDA PMID:23333332; IEA; 1 more

Identifier: GO:0006569
Synonyms: tryptophan breakdown; tryptophan catabolism; tryptophan degradation
Parent terms: is a amino acid catabolic process; is a aromatic amino acid catabolic process; is a indole-containing compound catabolic process; is a proteinogenic amino acid catabolic process
